Organism: Rattus norvegicus
Source: Alliance of Genome Resources disease annotations
Evidence codes: IEA electronic annotation

Associated genes (1):
- Gtf3c3 (general transcription factor IIIC subunit 3): implicated via orthology, IEA based on GTF3C3 (Hsa)

Disease: neurodevelopmental disorder with dysmorphic facies, brain anomalies, and seizures
An autosomal recessive intellectual developmental disorder characterized by microcephaly, impaired intellectual development, seizures, brain abnormalities seen on MRI, and variable dysmorphic facial features that has material basis in homozygous or compound heterozygous mutation in the GTF3C3 gene on chromosome 2q33.
Identifier: DOID:0070810
Synonyms: NEDFBS
Parent terms: is a autosomal recessive intellectual developmental disorder; is a microcephaly; is a Facies
